ERBB4-ERBB4 signaling pathway
Gallus gallus, Gene Ontology annotations

The series of molecular signals initiated by binding of a ligand to the tyrosine kinase receptor ERBB4, followed by ligand-induced homodimerization of ERBB4 and transmission of the signal into the cell by the homodimeric ERBB4 complex. The pathway ends with regulation of a downstream cellular process, e.g. transcription.

Identifier: GO:0038138
Synonyms: ERBB4 homodimeric signaling pathway; ERBB4-ERBB4 signalling pathway; HER4-HER4 signaling pathway
Parent terms: is a ERBB4 signaling pathway
Aspect: biological process
Evidence codes: IEA electronic annotation

Genes annotated directly: involved in, IEA (4):
- ERBB4 (erb-b2 receptor tyrosine kinase 4)
- EREG (epiregulin)
- NRG1 (neuregulin 1)
- NRG4 (neuregulin 4)
